# PD243643

Organism: Homo sapiens
Source: Probes & Drugs

Targets (4):
- PTBP1 (polypyrimidine tract binding protein 1): biochemical pActivity 5.3
- LMNA (lamin A/C): biochemical pActivity 5.55
- GAA (alpha glucosidase): biochemical pActivity 4.6
- NPSR1 (neuropeptide S receptor 1): biochemical pActivity 5.0
